Transcription factor: BDP1 (BDP1 general transcription factor IIIB subunit)
Species: Homo sapiens
Database: TransmiR v3, ChIP-seq

Level 1: binding at a predicted promoter (7):
hsa-mir-760 hsa-mir-4638 hsa-mir-12136 hsa-mir-4530 hsa-mir-4521 hsa-mir-3675 hsa-mir-6779

Level 2: binding at a promoter supported by high-throughput data (3):
hsa-mir-4461 hsa-mir-4485 hsa-mir-6766
